MIR29B1 (Homo sapiens): relations recorded in curated interaction databases

MIR29B1 interacts with APOBEC3B (BioGRID) [PMID 28431233]; ATF1 (BioGRID) [PMID 28431233]; C1QBP (BioGRID) [PMID 28431233]; DARS1 (BioGRID) [PMID 28431233]; DDX1 (BioGRID) [PMID 28431233]; DDX21 (BioGRID) [PMID 28431233]; DDX3X (BioGRID) [PMID 28431233]; DHX36 (BioGRID) [PMID 28431233]; EIF2AK2 (BioGRID) [PMID 28431233]; EPRS1 (BioGRID) [PMID 28431233]; FAM98A (BioGRID) [PMID 28431233]; FUS (BioGRID) [PMID 28431233]; G3BP2 (BioGRID) [PMID 28431233]; HARS2 (BioGRID) [PMID 28431233]; HNRNPA0 (BioGRID) [PMID 28431233]; HNRNPA1 (BioGRID) [PMID 28431233]; HNRNPA2B1 (BioGRID) [PMID 28431233]; HNRNPA3 (BioGRID) [PMID 28431233]; HNRNPF (BioGRID) [PMID 28431233]; HNRNPH1 (BioGRID) [PMID 28431233]; HNRNPH2 (BioGRID) [PMID 28431233]; HNRNPH3 (BioGRID) [PMID 28431233]; HNRNPK (BioGRID) [PMID 28431233]; HNRNPL (BioGRID) [PMID 28431233]; HNRNPM (BioGRID) [PMID 28431233].
MIR29B1 interacts with HNRNPR (BioGRID) [PMID 28431233]; IGF2BP1 (BioGRID) [PMID 28431233]; IGF2BP2 (BioGRID) [PMID 28431233]; IGF2BP3 (BioGRID) [PMID 28431233]; KARS1 (BioGRID) [PMID 28431233]; KNOP1 (BioGRID) [PMID 28431233]; LARP7 (BioGRID) [PMID 28431233]; LIN28A (BioGRID) [PMID 28431233]; LIN28B (BioGRID) [PMID 28431233]; LRPPRC (BioGRID) [PMID 28431233]; MARS1 (BioGRID) [PMID 28431233]; MATR3 (BioGRID) [PMID 28431233]; MSI1 (BioGRID) [PMID 28431233]; MSI2 (BioGRID) [PMID 28431233]; MYEF2 (BioGRID) [PMID 28431233]; NOL6 (BioGRID) [PMID 28431233]; NONO (BioGRID) [PMID 28431233]; PDCD11 (BioGRID) [PMID 28431233]; PLOD1 (BioGRID) [PMID 28431233]; PRMT1 (BioGRID) [PMID 28431233]; PTBP1 (BioGRID) [PMID 28431233]; PTBP3 (BioGRID) [PMID 28431233]; PUF60 (BioGRID) [PMID 28431233]; PURA (BioGRID) [PMID 28431233]; RBFOX2 (BioGRID) [PMID 28431233].
MIR29B1 interacts with RBM14 (BioGRID) [PMID 28431233]; RBM14-RBM4 (BioGRID) [PMID 28431233]; RBM4 (BioGRID) [PMID 28431233]; RBM47 (BioGRID) [PMID 28431233]; RBMS2 (BioGRID) [PMID 28431233]; RTCB (BioGRID) [PMID 28431233]; SF3B1 (BioGRID) [PMID 28431233]; SF3B3 (BioGRID) [PMID 28431233]; SFPQ (BioGRID) [PMID 28431233]; SPOUT1 (BioGRID) [PMID 28431233]; STRBP (BioGRID) [PMID 28431233]; SUGP2 (BioGRID) [PMID 28431233]; SYNCRIP (BioGRID) [PMID 28431233]; TAF15 (BioGRID) [PMID 28431233]; TRA2A (BioGRID) [PMID 28431233]; TRA2B (BioGRID) [PMID 28431233]; TRIM25 (BioGRID) [PMID 28431233]; TRIM71 (BioGRID) [PMID 28431233]; UPF1 (BioGRID) [PMID 28431233]; UTP20 (BioGRID) [PMID 28431233]; YBX1 (BioGRID) [PMID 28431233]; YBX3 (BioGRID) [PMID 28431233]; ZFR (BioGRID) [PMID 28431233]; ZNF346 (BioGRID) [PMID 28431233].